Organism: Homo sapiens
Source: Harmonizome dataset Rummagene Transcription Factor Associations 2026
Set type: transcription factor
Association: gene-transcription factor associations from automated text-mining of biomedical literature
Measurement: association by text-mining

Genes (52):
- ZNF496 (zinc finger protein 496)
- ZNF490 (zinc finger protein 490)
- ZNF497 (zinc finger protein 497)
- ZNF551 (zinc finger protein 551)
- ZNF525 (zinc finger protein 525)
- ZNF524 (zinc finger protein 524)
- ZNF549 (zinc finger protein 549)
- ZNF559 (zinc finger protein 559)
- ZNF518A (zinc finger protein 518A)
- ZNF540 (zinc finger protein 540)
- ZNF491 (zinc finger protein 491)
- ZNF501 (zinc finger protein 501)
- ZNF506 (zinc finger protein 506)
- ZNF512B (zinc finger protein 512B)
- ZNF492 (zinc finger protein 492)
- ZNF557 (zinc finger protein 557)
- ZNF526 (zinc finger protein 526)
- ZNF512 (zinc finger protein 512)
- ZNF536 (zinc finger protein 536)
- ZNF554 (zinc finger protein 554)
- ZNF528 (zinc finger protein 528)
- ZNF517 (zinc finger protein 517)
- ZNF556 (zinc finger protein 556)
- ZNF503 (zinc finger protein 503)
- ZNF510 (zinc finger protein 510)
- ZNF502 (zinc finger protein 502)
- ZNF530 (zinc finger protein 530)
- ZNF516 (zinc finger protein 516)
- ZNF543 (zinc finger protein 543)
- ZNF532 (zinc finger protein 532)
- ZNF548 (zinc finger protein 548)
- ZNF513 (zinc finger protein 513)
- ZNF541 (zinc finger protein 541)
- ZNF527 (zinc finger protein 527)
- ZNF547 (zinc finger protein 547)
- ZNF500 (zinc finger protein 500)
- ZNF493 (zinc finger protein 493)
- ZNF534 (zinc finger protein 534)
- ZNF511 (zinc finger protein 511)
- ZNF552 (zinc finger protein 552)
- ZNF521 (zinc finger protein 521)
- ZNF544 (zinc finger protein 544)
- ZNF558 (zinc finger protein 558)
- ZNF518B (zinc finger protein 518B)
- ZNF555 (zinc finger protein 555)
- ZNF546 (zinc finger protein 546)
- ZNF519 (zinc finger protein 519)
- ZNF507 (zinc finger protein 507)
- ZNF514 (zinc finger protein 514)
- ZNF529 (zinc finger protein 529)
- ZNF550 (zinc finger protein 550)
- ZNF559-ZNF177 (ZNF559-ZNF177 readthrough)

Gene list: PMC11328671-jitc-12-4-s003.pdf-446-ZNF488_ZNF488
Study: PMC11328671
